cholesteatoma of middle ear
Rattus norvegicus, Alliance of Genome Resources disease annotations

A mass of KERATIN-producing squamous EPITHELIUM that resembles an inverted (suck-in) bag of skin in the MIDDLE EAR. It arises from the eardrum (TYMPANIC MEMBRANE) and grows into the MIDDLE EAR causing erosion of EAR OSSICLES and MASTOID that contains the INNER EAR.

Identifier: DOID:10964
Synonyms: aural cholesteatoma; aural cholesteatomas; cholesteatoma of middle ear and/or mastoid; cholesteatoma of middle ear and mastoid; cholesteatoma of the middle ear; epidermosis of ear
Parent terms: is a middle ear disease; is a cholesteatoma
Evidence codes: IEA electronic annotation

Associated genes (18):
- Cdkn1a (cyclin-dependent kinase inhibitor 1A): marker via orthology, IEA based on CDKN1A (Hsa)
- Fgf2 (fibroblast growth factor 2): marker via orthology, IEA based on FGF2 (Hsa)
- Hif1a (hypoxia inducible factor 1 subunit alpha): marker via orthology, IEA based on HIF1A (Hsa)
- Icam1 (intercellular adhesion molecule 1): marker via orthology, IEA based on ICAM1 (Hsa)
- Il1a (interleukin 1 alpha): marker via orthology, IEA based on IL1A (Hsa)
- Il1r1 (interleukin 1 receptor type 1): marker via orthology, IEA based on IL1R1 (Hsa)
- Il2 (interleukin 2): implicated via orthology, IEA based on IL2 (Hsa)
- Il6 (interleukin 6): marker via orthology, IEA based on IL6 (Hsa)
- Mmp1 (matrix metallopeptidase 1): marker via orthology, IEA based on MMP1 (Hsa)
- Mmp1b (matrix metallopeptidase 1b (interstitial collagenase)): marker via orthology, IEA based on MMP1 (Hsa)
- Mmp2 (matrix metallopeptidase 2): marker via orthology, IEA based on MMP2 (Hsa)
- Mmp9 (matrix metallopeptidase 9): marker via orthology, IEA based on MMP9 (Hsa)
- Rela (RELA proto-oncogene, NF-kB subunit): marker via orthology, IEA based on RELA (Hsa)
- Tlr2 (toll-like receptor 2): marker via orthology, IEA based on TLR2 (Hsa)
- Tlr4 (toll-like receptor 4): marker via orthology, IEA based on TLR4 (Hsa)
- Tnf (tumor necrosis factor): marker via orthology, IEA based on TNF (Hsa)
- Tp53 (tumor protein p53): marker via orthology, IEA based on TP53 (Hsa)
- Vegfa (vascular endothelial growth factor A): marker via orthology, IEA based on VEGFA (Hsa)
